Organism: Mus musculus
Source: Gene Ontology annotations
Aspect: biological process
Evidence codes: IEA electronic annotation; IMP mutant phenotype

Genes annotated directly (3):
- Dysf (dysferlin): acts upstream of or within, IMP (negatively regulates protein polyubiquitination) PMID:20724702
- Stk33 (serine/threonine kinase 33): involved in, IEA
- Ttc36 (tetratricopeptide repeat domain 36): acts upstream of or within, IMP (occurs in hepatocyte; has input Hpd) PMID:31537781 | involved in, IEA

Further genes annotated to more specific terms (6):
Plaa Ppia Gps2 Trim44 Cep63 Parp10

GO term: negative regulation of protein polyubiquitination
Any process that stops, prevents or reduces the frequency, rate or extent of protein polyubiquitination.
Identifier: GO:1902915
Synonyms: down regulation of protein polyubiquitination; down regulation of protein polyubiquitinylation; down regulation of protein polyubiquitylation; down-regulation of protein polyubiquitination; down-regulation of protein polyubiquitinylation; down-regulation of protein polyubiquitylation
Parent terms: is a negative regulation of protein ubiquitination; is a regulation of protein polyubiquitination
Regulates: negatively regulates protein polyubiquitination
Child terms with annotated genes: negative regulation of protein K48-linked ubiquitination (2); negative regulation of protein K63-linked ubiquitination (4)
